GO term: central tolerance induction to self antigen
Species: Bos taurus
Database: Gene Ontology annotations
Description: Tolerance induction in the central lymphoid organs directed at self antigens.
Identifier: GO:0002509
Parent terms: is a central tolerance induction; is a tolerance induction to self antigen
Aspect: biological process
Evidence codes: IBA biological aspect of ancestor; IEA electronic annotation

Genes annotated directly (1):
- AIRE (autoimmune regulator): involved in, IBA; IEA
